Organism: Mus musculus
Source: miEAA, miRPathDB GO Biological process mature

microRNAs (2):
mmu-miR-3113-5p, mmu-miR-687

microRNA set: phospholipid metabolic process
